# BL9793 (NAGK)

Organism: Homo sapiens
Source: Harmonizome dataset NURSA Protein Complexes
Set type: protein complex
Association: protein-protein complex associations by identification of protein in complex recovered using IP-MS
Measurement: protein complex by immuno-precipitation followed by mass spectrometry

Genes (22):
ACTB, AKAP13, ARHGEF12, EEF1A1, EEF1G, FHL3, FLAD1, HSPA1A, HSPA5, HSPA8, HSPB1, MYH9, NAGK, PCMT1, PIGA, TAOK1, TUBA1C, TUBB, TUBB3, TUBB4B, UBQLN1, VIM
